Insulin-degrading enzyme (IDE)
Therapeutic Target Database, successful target

Gene: IDE
Synonyms: Insulysin; Insulinase; Insulin protease; Abeta-degrading protease
Class: Peptidase
EC number: EC 3.4.24.56
Function: Substrate binding induces important conformation changes, making it possible to bind and degrade larger substrates, such as insulin. Contributes to the regulation of peptide hormone signaling cascades and regulation of blood glucose homeostasis via its role in the degradation of insulin, glucagon and IAPP. Plays a role in the degradation and clearance of APP-derived amyloidogenic peptides that are secreted by neurons and microglia. Involved in antigen processing. Produces both the N terminus and the C terminus of MAGEA3-derived antigenic peptide (EVDPIGHLY) that is presented to cytotoxic T lymphocytes by MHC class I. Plays a role in the cellular breakdown of insulin, APP peptides, IAPP peptides, glucagon, bradykinin, kallidin and other peptides, and thereby plays a role in intercellular peptide signaling.

Drugs by highest clinical status
Approved: Bacitracin (inhibitor)
Phase 2: PRO-001 (modulator)
Investigative: quinoline 2 (inhibitor); NTE-2 (inhibitor); NTE-1 (inhibitor); GNF-PF-4478 (inhibitor)
